PMC3766266-1476-4598-12-70-S2.xlsx-DePreterMcArdleWilzén 23 Down-GeneID
Homo sapiens, Enrichr library Rummagene signatures

Study: PMC3766266
Set type: gene sets mined from supplementary tables of open-access papers
Resource: https://rummagene.com/

Labelled down (167):
ABLIM3, ADGRB2, ADGRF5, ADRB2, ALCAM, ALDOC, APLNR, ARHGEF10L, ARHGEF3, ARID3B, ATP2B4, ATP6V1B2, ATP6V1G2, BEND5, BSCL2, CACNA2D3, CAMK2B, CAMTA1, CAP1, CCSER2, CD200, CD44, CD9, CDC42, CDC42EP4,
CHD5, CLIP2, CNTN1, CNTNAP2, CRISPLD2, CROT, CTNNBIP1, CTNND2, CTSK, CYB561, CYLD, DBH, DKK3, DLC1, DNM3, DOCK3, DOCK4, DPP6, DUSP3, DYNC1I1, EFCAB14, EFNB3, ELMO2, ENOX1, EPB41L1,
EXOSC10, FAM131B, FBXO3, FBXO42, GABBR1, GAP43, GCH1, GDPD5, GFRA3, GNAI1, GNAZ, GNG3, GNPTAB, GPR153, GPRASP1, GSN, ICMT, IL7, IRF9, KCNB1, KCND2, KIAA0513, KIF1B, KIFBP, KLF11,
L1CAM, LRRC47, LRRN3, LYST, MACF1, MAFB, MAP1A, MAP3K3, MAPRE2, MEAF6, MED8, MFN2, NAV3, NDRG4, NLRP1, NR3C1, NRCAM, NRP1, NSG2, NTRK1, OPTN, OSBPL3, PAK3, PANK4, PCLO,
PIGK, PIK3CD, PINK1, PRDM2, PRKACB, PRKAR2B, PRKCB, PRPH, PTP4A2, PTPRF, PTPRH, PUDP, RAB15, RAB6B, RALGPS1, RAMP3, RAP1GAP2, RERE, RGCC, RGS5, RGS7, RIMS3, RPA2, RRAGC, RSRP1,
RTN3, RUBCN, RUNDC3B, S100A6, S100PBP, SCN2A, SCN3B, SCN9A, SCPEP1, SERPINA5, SGPL1, SHTN1, SLC18A2, SLC30A1, SLC6A2, SLC9A6, SORBS2, SPEN, SPOCK1, STMN2, STMN4, STX12, SYNGR3, SYNJ1, TDRD7,
TLE4, TLN2, TMEM255A, TMEM50A, TMX4, TPPP3, TUBB2A, TXNIP, VAMP3, VPS13D, WBP1L, WDR37, WDR7, XK, ZFHX4, ZFP36L2, ZFPM2
